Agalychnis annae: curated Gene Ontology annotations
Source: UniProt-GOA
Evidence codes: EXP inferred from experiment; ISS sequence or structural similarity

extracellular region (cellular component, GO:0005576)
- O93227 (Dermorphin peptides): located in, EXP PMID:9657380; located in, ISS

defense response (biological process, GO:0006952)
- O93227: involved in, ISS

neuropeptide signaling pathway (biological process, GO:0007218)
- O93227: involved in, ISS

opioid peptide activity (molecular function, GO:0001515)
- O93227: enables, ISS
